Organism: Homo sapiens
Source: Harmonizome dataset GeneRIF Biological Term Annotations
Set type: biological term
Association: gene-biological term associations from literature-supported statements describing functions of genes
Measurement: association by literature curation

Genes (9):
C1QA C1QC CLU COMT CRYAB EPO PARK7 SLC6A4 TTR

Gene list: amyloidotic
